TBX6 (T-box transcription factor 6)
Homo sapiens, ChEA3 tissue library, urinary

Content: genes co-expressed with the factor in samples of this tissue

Co-expressed genes (300):
NBR2, BNIPL, IZUMO1, DZANK1, HMGB1P39, ZNF7, STMND1, IDO2, RP11-229P13.2, PLA2G2C, AC009967.3, AL360294.1, IAPP, RP11-34P1.1, KLK10, HEATR9, MYL10, ZBTB25, ZNF766, SPRYD4, TMC1, OPA3, MILR1, ZNF101, PLCXD1,
TSPAN10, NPAP1P3, PCBD2, TCEANC, C2orf80, DUSP28, FUT2BP, AC005176.2, SPACA7, AC110926.4, XXBAC-BCX105G6.12, RP11-648O15.1, ZNF136, BCAS4, ARPIN, RP11-286N22.8, AC010287.1, AP006285.1, AP006285.2, CA5A, TSLIG1, RP11-347J14.4, SH2D3A, COX6B2, AACS,
RP11-333E13.4, EIF3EP2, FCAR, PMCHL1, TRIM73, RP11-606M12.1, EPN1, RP11-266I3.1, CYB561A3, RP5-859M6.1, FTLP10, DAPK2, CHST12, RP11-1016B18.1, PSPN, GMEB1, TRAPPC5, NOTO, ZDHHC24, RP11-791G16.2, GABPB2, GATD1, TAS2R3, GCNA, ZBTB8A,
BPIFB5P, PBOV1, ARHGAP42P4, PLPP2, ORAI2, AC073551.1, HEMK1, GCM1, FANCD2OS, STKLD1, AC111200.2, SPATA31C1, PRR27, AC068044.1, RDH13, LY6G5B, TLCD2, KCNK6, METTL2B, BTBD18, ZNF445, PDILT, RP11-449H3.1, SLC36A3, RPL30P11,
RPL7AP65, TSLIG3C, HIF1AN, CABP4, ZNF599, AMD1P4, ZNF713, RP11-820K3.3, LY6G5C, FAM131A, HMGB3P21, KLHDC4, SLC35E3, ZNF789, RPS6P20, DNAJC5B, RPS20P22, IL40, GFI1B, ING5, YIPF4, KRT8P29, NOL9, PCDH11X, TNFRSF9,
APOBEC3A, AP1M1, ZNF557, ANKLE2, COX18, MARCHF9, GPN2, ZNF382, TRPC5, VENTXP4, HSCB, YWHAQP5, C17orf75, LAT2, RILPL1, TRIM72, AC105339.1, TBXA2R, WDR31, PSMD9, AC108925.1, CYP4F30P, TRAPPC2, ART3, MAGEB10,
FBXO43, PNLIPP1, VTI1A, SWSAP1, MORN3, RBM23, NRDE2, MTPAP, ARHGAP42P5, PEX26, C9orf85, NDUFB4P8, OR1AB1P, FBXL20, TMEM192, SCAND2P, RP11-444E17.6, POMT2, ZNF419, MTND4P30, RPP14, RSPH3, CEP19, CCDC38, TAF8,
ITGA2B, AP5S1, ABCB9, ZNF383, UBE2Q2P2, PRKN, GPR12, ZNF70, RP11-231P20.2, IZUMO2, C15orf40, TERB2, C3orf70, SLC5A5, AC006509.7, PANO1, CTD-2245F17.3, BTBD10P2, NANOG, SPIRE2, MTND2P12, MDM4, SPATA21, FAM177A1, NEK9,
TYW5, FAM227A, SMAD2, RP11-44D5.1, APOF, COG8, WDR73, PRAM1, RP11-1348G14.1, AGO3, NICN1, AC092933.4, RP1-296G17.3, FBXO27, IRGQ, MTCO1P15, RSPH10B2, FLJ42102, TVP23C, DAND5, HSH2D, RPL7AP2, RPL10AP1, RP5-961K14.2, FUT2,
CCDC163, KCNJ14, SSU72, TMPRSS7, MPIG6B, TTLL10, DRC8, EXOSC6, HINFP, EPHA10, PSMD10P2, ADGRD2, RP13-198D9.4, PRXL2C, ISLR2, GP1BA, MAST1, ARL5C, AL353898.1, GTF2IP11, LINC02210, GEMIN6, ZFR2, SETDB2, RP11-597G23.1,
FGF22, ZNF431, LA16C-431H6.6, CRCP, RPL21P135, AC007325.1, HMGB1P8, VTI1BP4, C1orf167, HAMP, USHBP1, AKR1D1, MRLN, VHLL, RP11-77H9.1, TRAF3IP2, CFAP300, NIPA2P4, MSS51, UBE2L5, P2RX5-TAX1BP3, EXD1, CLEC7A, BRDT, COQ6,
TMEM68, MTND1P10, AC074019.2, ESCO1, DPPA2P2, TSSK4, ST3GAL2, KLB, RAD51D, POLR2J3, ZNF90P3, AC016712.1, AL354828.2, LRRC36, DHRS7B, SAMD4B, LGSN, CA6, HFE, MPV17L, EPB41L4A, RPS18P13, PROSER3, ETF1P2, NPAP1P2
